Organism: Homo sapiens
Source: Harmonizome dataset GeneRIF Biological Term Annotations
Set type: biological term
Association: gene-biological term associations from literature-supported statements describing functions of genes
Measurement: association by literature curation

Genes (11):
APOE, BRCA1, BRCA2, C3, CFTR, HBB, IL12B, MYOC, PAH, RS1, TRAPPC2

Gene set: ivs2
